Set: amino acid binding (GO:0016597)
Species: Caenorhabditis elegans
Database: WormEnrichr library GO Molecular Function GeneRIF
Set type: genes linked to the term through PubMed papers that mention both

Genes (16):
- grl-21 (Ground-like domain-containing protein)
- wdr-23 (DDB1- and CUL4-associated factor 11 homolog)
- top-2 (DNA topoisomerase 2 top-2)
- dhc-1 (Dynein heavy chain, cytoplasmic)
- ptr-24 (SSD domain-containing protein)
- crim-1 (Cysteine-rich motor neuron 1 protein;Cysteine-rich motor neuron 1 protein-like)
- calu-1 (EF-hand domain-containing protein;Reticulocalbin-3)
- dnc-1 (Dynactin subunit 1;Dynein associated protein domain-containing protein)
- acn-1 (Inactive angiotensin-converting enzyme-related protein)
- sod-1 (Superoxide dismutase)
- nhr-25 (Nuclear hormone receptor family member nhr-25)
- hmp-1 (Alpha-catenin-like protein hmp-1;Vinculin)
- cblc-1 (MMACHC-like protein)
- let-7 (ncRNA)
- cas-2 (C-CAP/cofactor C-like domain-containing protein)
- hmp-2 (Armadillo/beta-catenin-like repeat protein;Beta-catenin-like protein hmp-2)
